iModulon: phoB iModulon
Species: Salmonella enterica Typhimurium LT2
Database: iModulonDB, dataset core
Regulator: phoB
Category: Uncharacterized
Overlap with the known regulon: precision 30%, recall 67%
Method: independent component analysis of an RNA expression compendium
Expression variance explained: 0.27%

Member genes:
- phoE (STM0320): outer membrane pore protein e (e,ic,nmpab) [Cell wall/membrane/envelope biogenesis]
- phoB (STM0397): response regulator in two-component regulatory system with PhoR (or CreC) [Transcription]
- phoR (STM0398): sensory kinase in two-component regulatory system with PhoB, regulates pho regulon [Signal transduction mechanisms]
- phnV (STM0426): 2-aminoethylphosphonate transporter, memrane component [Intracellular trafficking, secretion, and vesicular transport]
- phnU (STM0427): 2-aminoethylphosphonate transporter, memrane component [Intracellular trafficking, secretion, and vesicular transport]
- phnT (STM0428): 2-aminoethylphosphonate transporter ATPase component [Amino acid transport and metabolism]
- phnS (STM0429): 2-aminoethylphosphonate transporter, periplasmic-binding component [Inorganic ion transport and metabolism]
- ugpA (STM3556): sn-glycerol 3-phosphate transport protein [Carbohydrate transport and metabolism]
- ugpB (STM3557): sn-glycerol 3-phosphate transport protein [Carbohydrate transport and metabolism]
- mgtC (STM3764): Mg2+ transport protein [Function unknown]
- phoU (STM3853): regulatory gene for high affinity phosphate uptake [Inorganic ion transport and metabolism]
- pstB (STM3854): high-affinity phosphate transporter [Inorganic ion transport and metabolism]
- pstA (STM3855): high-affinity phosphate transporter [Inorganic ion transport and metabolism]
- pstC (STM3856): high-affinity phosphate transporter [Inorganic ion transport and metabolism]
- pstS (STM3857): high-affinity phosphate transporter [Inorganic ion transport and metabolism]
